Organism: Homo sapiens
Source: DisGeNET, curated associations
Class: Disease or Syndrome

Associated genes (11):
- SCN1B (sodium voltage-gated channel beta subunit 1): score 0.60; CLINGEN, GENOMICS_ENGLAND; 7 papers
- CACNA2D1 (calcium voltage-gated channel auxiliary subunit alpha2delta 1): score 0.30; CLINGEN; 4 papers
- CACNB2 (calcium voltage-gated channel auxiliary subunit beta 2): score 0.30; CLINGEN; 6 papers
- KCND3 (potassium voltage-gated channel subfamily D member 3): score 0.30; CLINGEN; 5 papers
- KCNJ8 (potassium inwardly rectifying channel subfamily J member 8): score 0.30; CLINGEN; 6 papers
- PKP2 (plakophilin 2): score 0.30; CLINGEN; 8 papers
- SCN2B (sodium voltage-gated channel beta subunit 2): score 0.30; CLINGEN; 5 papers
- SCN10A (sodium voltage-gated channel alpha subunit 10): score 0.30; CLINGEN; 8 papers
- HCN4 (hyperpolarization activated cyclic nucleotide gated potassium channel 4): score 0.30; CLINGEN; 4 papers
- GPD1L (glycerol-3-phosphate dehydrogenase 1 like): score 0.30; CLINGEN; 3 papers
- SCN3B (sodium voltage-gated channel beta subunit 3): score 0.30; CLINGEN; 11 papers

Disease: CARDIAC CONDUCTION DEFECT, NONSPECIFIC (disorder)
UMLS: C2748542
